Organism: Danio rerio
Source: FishEnrichr library Phenotype GeneRIF Predicted zscore
Set type: genes predicted for the term from their co-expression with genes already linked to it

Genes (75):
- ahctf1 (AT-hook containing transcription factor 1)
- ajuba (ajuba LIM protein)
- akt2 (AKT serine/threonine kinase 2)
- amotl2a (angiomotin like 2a)
- arf1 (ARF GTPase 1)
- aspm (assembly factor for spindle microtubules)
- bmb (brambleberry)
- brca2 (BRCA2 DNA repair associated)
- cdt1 (chromatin licensing and DNA replication factor 1)
- cemip2 (cell migration inducing hyaluronidase 2)
- chd7 (chromodomain helicase DNA binding protein 7)
- col18a1a (collagen type XVIII alpha 1 chain a)
- ctnna1 (catenin alpha 1)
- ctnnb2 (catenin, beta 2)
- cxadr (CXADR cell adhesion molecule)
- cyp11a1.1 (cytochrome P450 family 11 subfamily A member 1, tandem duplicate 1)
- dld (deltaD)
- dock1 (dedicator of cytokinesis 1)
- dtl (denticleless E3 ubiquitin protein ligase adapter)
- dvl2 (dishevelled segment polarity protein 2)
- elavl1a (ELAV like RNA binding protein 1a)
- epcam (epithelial cell adhesion molecule)
- ephb4b (eph receptor B4b)
- esco2 (establishment of sister chromatid cohesion N-acetyltransferase 2)
- fgfr1a (fibroblast growth factor receptor 1a)
- flii (FLII actin remodeling protein)
- frem1b (Fras1 related extracellular matrix 1b)
- gpc4 (glypican 4)
- gspt1l (G1 to S phase transition 1, like)
- hcfc1a (host cell factor C1a)
- hmmr (hyaluronan mediated motility receptor)
- igf2bp1 (insulin like growth factor 2 mRNA binding protein 1)
- irag2 (inositol 1,4,5-triphosphate receptor associated 2)
- jam3b (junctional adhesion molecule 3b)
- jmjd6 (jumonji domain containing 6, arginine demethylase and lysine hydroxylase)
- kif11 (kinesin family member 11)
- lamb1a (laminin subunit beta 1a)
- lnx2b (ligand of numb-protein X 2b)
- mtrex (Mtr4 exosome RNA helicase)
- myh9a (myosin, heavy chain 9a, non-muscle)
- ncapd2 (non-SMC condensin I complex, subunit D2)
- ncaph (non-SMC condensin I complex, subunit H)
- nucleolin (nucleolin multifunctional protein)
- nus1 (NUS1 dehydrodolichyl diphosphate synthase subunit)
- pak4 (p21 protein (Cdc42/Rac)-activated kinase 4)
- pard6gb (par-6 family cell polarity regulator gamma b)
- plk1 (polo-like kinase 1 (Drosophila))
- plxnb2a.1 (plexin b2a, tandem duplicate 1)
- pwp2h (PWP2 small subunit processome component)
- racgap1 (Rac GTPase activating protein 1)
- rad21a (RAD21 cohesin complex component a)
- rarab (retinoic acid receptor, alpha b)
- rbpja (recombination signal binding protein for immunoglobulin kappa J region a)
- rock2a (rho-associated, coiled-coil containing protein kinase 2a)
- ror2 (receptor tyrosine kinase-like orphan receptor 2)
- rrm2 (ribonucleotide reductase M2 polypeptide)
- ryk (receptor like tyrosine kinase)
- sall4 (spalt-like transcription factor 4)
- sass6 (SAS-6 centriolar assembly protein)
- scrib (scribble planar cell polarity protein)
- smad5 (SMAD family member 5)
- smarca4a (SWI/SNF related BAF chromatin remodeling complex subunit ATPase 4a)
- smo (smoothened, frizzled class receptor)
- sox19b (SRY-box transcription factor 19b)
- ssrp1a (structure specific recognition protein 1a)
- st14a (ST14 transmembrane serine protease matriptase a)
- sulf1 (sulfatase 1)
- tjp3 (tight junction protein 3)
- tmprss4a (transmembrane serine protease 4a)
- tnpo2a (transportin 2a)
- top2a (DNA topoisomerase II alpha)
- ttk (ttk protein kinase)
- vangl2 (VANGL planar cell polarity protein 2)
- wls (Wnt ligand secretion mediator)
- yap1 (Yes1 associated transcriptional regulator)

Gene set: lens epithelium
